GO term: negative regulation of transmembrane transport
Species: Pseudomonas aeruginosa PAO1
Database: Gene Ontology annotations
Description: Any process that stops, prevents, or reduces the frequency, rate or extent of the directed movement of a solute from one side of a membrane to the other.
Identifier: GO:0034763
Synonyms: down regulation of transmembrane transport; down-regulation of transmembrane transport; downregulation of transmembrane transport; negative regulation of membrane transport
Parent terms: is a regulation of transmembrane transport; is a negative regulation of cellular process; is a negative regulation of transport
Regulates: negatively regulates transmembrane transport
Child terms with annotated genes: negative regulation of phosphate transmembrane transport (1)
Aspect: biological process
Evidence codes: IMP mutant phenotype

Genes annotated directly (5):
- mexR (multidrug resistance operon repressor MexR): involved in, IMP PMID:8878574
- nalC (transcriptional regulator): involved in, IMP PMID:15387820
- nalD (transcriptional regulator): involved in, IMP PMID:17028276
- PA2020 (transcriptional regulator): involved in, IMP PMID:15105120
- PA2491 (oxidoreductase): involved in, IMP PMID:15687188

Further genes annotated to more specific terms (1):
phoU
